PMC6858782-12864 2019 6240 MOESM6 ESM.xlsx-P5xP10 DE down-Gene Name
Homo sapiens, Enrichr library Rummagene signatures

Study: PMC6858782
Set type: gene sets mined from supplementary tables of open-access papers
Resource: https://rummagene.com/

Labelled down (92):
- CPB2 (carboxypeptidase B2)
- C1S (complement C1s)
- APOA4 (apolipoprotein A4)
- UPP1 (uridine phosphorylase 1)
- APOA2 (apolipoprotein A2)
- CAT (catalase)
- F12 (coagulation factor XII)
- ORM2 (orosomucoid 2)
- F9 (coagulation factor IX)
- ANGPTL8 (angiopoietin like 8)
- AMBP (alpha-1-microglobulin/bikunin precursor)
- ESD (esterase D)
- AKT1 (AKT serine/threonine kinase 1)
- HOGA1 (4-hydroxy-2-oxoglutarate aldolase 1)
- ORM1 (orosomucoid 1)
- C6 (complement C6)
- CSF3R (colony stimulating factor 3 receptor)
- HSD17B2 (hydroxysteroid 17-beta dehydrogenase 2)
- CES1 (carboxylesterase 1)
- SLC40A1 (solute carrier family 40 member 1)
- PPIB (peptidylprolyl isomerase B)
- SLC30A1 (solute carrier family 30 member 1)
- MOGAT1 (monoacylglycerol O-acyltransferase 1)
- HRG (histidine rich glycoprotein)
- AFP (alpha fetoprotein)
- PFN1 (profilin 1)
- CPB1 (carboxypeptidase B1)
- LPIN3 (lipin 3)
- SPTB (spectrin beta, erythrocytic)
- EPB42 (erythrocyte membrane protein band 4.2)
- SAT1 (spermidine/spermine N1-acetyltransferase 1)
- GHRL (ghrelin and obestatin prepropeptide)
- F7 (coagulation factor VII)
- AMACR (alpha-methylacyl-CoA racemase)
- PROZ (protein Z, vitamin K dependent plasma glycoprotein)
- PFKFB1 (6-phosphofructo-2-kinase/fructose-2,6-biphosphatase 1)
- SELL (selectin L)
- TF (transferrin)
- CPOX (coproporphyrinogen oxidase)
- STXBP6 (syntaxin binding protein 6)
- ACO1 (aconitase 1)
- FGB (fibrinogen beta chain)
- MIOX (myo-inositol oxygenase)
- OTC (ornithine transcarbamylase)
- CEBPE (CCAAT enhancer binding protein epsilon)
- PLG (plasminogen)
- ALB (albumin)
- ASS1 (argininosuccinate synthase 1)
- MGST2 (microsomal glutathione S-transferase 2)
- PLA1A (phospholipase A1 member A)
- PLAC8 (placenta associated 8)
- HAO2 (hydroxyacid oxidase 2)
- AGMAT (agmatinase (putative))
- PHGDH (phosphoglycerate dehydrogenase)
- FECH (ferrochelatase)
- KEL (Kell metallo-endopeptidase (Kell blood group))
- HMGCS1 (3-hydroxy-3-methylglutaryl-CoA synthase 1)
- RAB17 (RAB17, member RAS oncogene family)
- UROC1 (urocanate hydratase 1)
- ALAS2 (5'-aminolevulinate synthase 2)
- HGFAC (HGF activator)
- PDHA1 (pyruvate dehydrogenase E1 subunit alpha 1)
- GDPD3 (glycerophosphodiester phosphodiesterase domain containing 3)
- VSIG4 (V-set and immunoglobulin domain containing 4)
- TREML1 (triggering receptor expressed on myeloid cells like 1)
- SERPINI2 (serpin family I member 2)
- CES1P1 (carboxylesterase 1 pseudogene 1)
- CPS1 (carbamoyl-phosphate synthase 1)
- APOH (apolipoprotein H)
- ANGPTL3 (angiopoietin like 3)
- FGG (fibrinogen gamma chain)
- C8G (complement C8 gamma chain)
- AGMO (alkylglycerol monooxygenase)
- LIPC (lipase C, hepatic type)
- RNPEP (arginyl aminopeptidase)
- PROC (protein C, inactivator of coagulation factors Va and VIIIa)
- ITIH2 (inter-alpha-trypsin inhibitor heavy chain 2)
- C5 (complement C5)
- PDK4 (pyruvate dehydrogenase kinase 4)
- KLK14 (kallikrein related peptidase 14)
- AGT (angiotensinogen)
- CNMD (chondromodulin)
- TTR (transthyretin)
- SLC27A2 (solute carrier family 27 member 2)
- MME (membrane metalloendopeptidase)
- FBP1 (fructose-bisphosphatase 1)
- PEMT (phosphatidylethanolamine N-methyltransferase)
- PLA2G1B (phospholipase A2 group IB)
- GYS2 (glycogen synthase 2)
- EPOR (erythropoietin receptor)
- C4BPA (complement component 4 binding protein alpha)
- TSPO2 (translocator protein 2)
